camera-type eye development
Sus scrofa, Gene Ontology annotations

The process whose specific outcome is the progression of the camera-type eye over time, from its formation to the mature structure. The camera-type eye is an organ of sight that receives light through an aperture and focuses it through a lens, projecting it on a photoreceptor field.

Identifier: GO:0043010
Parent terms: is a eye development
Child terms with annotated genes: extraocular skeletal muscle development (1); lens development in camera-type eye (33); trabecular meshwork development (2); embryonic camera-type eye development (11); camera-type eye morphogenesis (41); retina development in camera-type eye (48); eyelid development in camera-type eye (5); cornea development in camera-type eye (4); hyaloid vascular plexus regression (2)
Aspect: biological process
Evidence codes: IBA biological aspect of ancestor; IEA electronic annotation; ISS sequence or structural similarity

Genes annotated directly (4):
- CEP290 (centrosomal protein 290): involved in, IBA
- LAMA1 (laminin subunit alpha 1): involved in, IBA
- NEUROD4 (neuronal differentiation 4): involved in, IBA
- WT1 (WT1 transcription factor): involved in, ISS

Genes annotated directly: involved in, IEA (12):
PAX6 CACNA1C PRSS56 PITX2 FBN1 STRA6 FBN2 HES5 CHD7 RAB3GAP1 EFEMP1 CRYBA4

Further genes annotated to more specific terms (88):
COL4A1, LRP5, DCLK2, CNGA3, CRYGD, DLL1, SAXO6, PITX3, CRB2, CRYBB2, TWIST1, CRYGC, FOXF2, PROX1, PROX2, ZHX2, ME3, FOXL2, SAMD7, TENM3, PTF1A, CRYBA1, RP1, SOX4, MAF,
RDH13, PTPRM, NRP1, RBP4, PDE6B, SMARCA4, CRYBG3, EPHA2, TH, PRICKLE1, ATF4, RD3, BFSP1, SLC6A3, SIX3, CRYBB1, TMOD1, CYP1B1, NEUROD1, CRB1, DCX, INHBA, PLAAT3, LHX1, SLC1A1,
PROM1, PAX4, PDGFRB, ALDH1A3, CRYBA2, CRYGN, LCTL, LOC100156107, HIPK2, LOC100522220, NF2, SOX12, PHACTR4, MEGF11, ATOH7, CRYBB3, KRT12, ZNF513, NRL, CRYAA, NHS, SMARCD3, SOX9, FOXE3, HIPK1,
PDGFRA, RS1, LOC100154892, ACTL6A, TBC1D32, PDE6A, SOX11, TFAP2B, CRYGS, C5H12orf57, TSPAN12, MED1, TDRD7
